positive regulation of T-helper 1 cell differentiation
Canis lupus familiaris, Gene Ontology annotations

Any process that activates or increases the frequency, rate or extent of T-helper 1 cell differentiation.

Identifier: GO:0045627
Synonyms: up regulation of T-helper 1 cell differentiation; up-regulation of T-helper 1 cell differentiation; upregulation of T-helper 1 cell differentiation
Parent terms: is a positive regulation of immune effector process; is a positive regulation of T-helper cell differentiation; is a regulation of T-helper 1 cell differentiation
Regulates: positively regulates T-helper 1 cell differentiation
Aspect: biological process
Evidence codes: IEA electronic annotation

Genes annotated directly (2):
- SOCS5 (suppressor of cytokine signaling 5): involved in, IEA
- ANXA1 (annexin A1): involved in, IEA
